# STAT3-related early-onset multisystem autoimmune disease

Organism: Homo sapiens
Source: Orphanet rare diseases and associated genes

A rare, genetic, lymphoproliferative syndrome characterized by early onset recurrent infections, lymphadenopathy with hepatosplenomegaly and variable autoimmune disorders, including hemolytic anemia, thrombocytopenia, neutropenia, enteropathy, type I diabetes, scleroderma, arthritis, atopic dermatitis, and inflammatory lung disease. Patients commonly have failure to thrive. Variable immunologic findings include decreased regulatory T-cells, hypogammaglobulinemia, and reduction in memory B cells.

Associated genes (1):
- STAT3 (signal transducer and activator of transcription 3): disease-causing germline mutation(s) (gain of function), PMID:25038750

Identifier: ORPHA:438159
Parent terms: is a Syndromic autoimmune enteropathy; is a Rare immune disease with inflammatory bowel disease; is a Inherited cancer-predisposing lymphoproliferative syndrome; is a Immunodeficiency syndrome with autoimmunity; is a Autoimmune thrombocytopenia; is a Autoimmune hemolytic anemia; is a Systemic autoimmune disease; is a Rare pediatric systemic disease
